negative regulation of G0 to G1 transition (GO:0070317)
Rattus norvegicus, miEAA, GO Annotations indirect mature

microRNAs (1):
- rno-miR-23b-5p
